Organism: Mus musculus
Source: PanglaoDB
Organ: Connective tissue
Germ layer: Mesoderm

Canonical markers (6):
- Bmp4 (bone morphogenetic protein 4)
- Bmp5 (bone morphogenetic protein 5)
- Col15a1 (collagen, type XV, alpha 1)
- Col4a1 (collagen, type IV, alpha 1)
- Gdf10 (growth differentiation factor 10)
- Wnt2 (WNT family member 2)

Other markers (27):
- B4galnt1 (beta-1,4-N-acetyl-galactosaminyl transferase 1)
- Calb2 (calbindin 2)
- Cd248 (CD248 antigen, endosialin)
- Cdh11 (cadherin 11)
- Des (desmin)
- Fap (fibroblast activation protein)
- Icam1 (intercellular adhesion molecule 1)
- Itga4 (integrin alpha 4)
- Itgav (integrin alpha V)
- Kit (Kit proto-oncogene receptor tyrosine kinase)
- Lamc2 (laminin, gamma 2)
- Lum (lumican)
- Madcam1 (mucosal vascular addressin cell adhesion molecule 1)
- Mme (membrane metallo endopeptidase)
- Mmp2 (matrix metallopeptidase 2)
- Mmp9 (matrix metallopeptidase 9)
- Mmrn2 (multimerin 2)
- Pdgfra (platelet derived growth factor receptor, alpha polypeptide)
- Pdgfrb (platelet derived growth factor receptor, beta polypeptide)
- Pecam1 (platelet/endothelial cell adhesion molecule 1)
- Sned1 (sushi, nidogen and EGF-like domains 1)
- Tlr1 (toll-like receptor 1)
- Tlr2 (toll-like receptor 2)
- Tlr3 (toll-like receptor 3)
- Tlr4 (toll-like receptor 4)
- Tnc (tenascin C)
- Vcam1 (vascular cell adhesion molecule 1)

Cell type: Stromal cells
